Organism: Danio rerio
Source: Gene Ontology annotations
Aspect: biological process
Evidence codes: IEA electronic annotation

Genes annotated directly (1):
- lig3 (DNA ligase 3): involved in, IEA

Further genes annotated to more specific terms (25):
firrm igfbp2b rnf169 cgasa polq helb terf2ip igfbp2a zgc:110216 blm h1l1 acd si:ch73-368j24.11 klhl15 tp53bp1 si:ch73-368j24.12 pds5a parpbp si:ch211-127m7.2 rtel1 timeless recql5 tipin terf2 si:dkey-23a13.17

GO term: negative regulation of DNA metabolic process
Any process that stops, prevents, or reduces the frequency, rate or extent of the chemical reactions and pathways involving DNA.
Identifier: GO:0051053
Synonyms: down regulation of DNA metabolic process; down-regulation of DNA metabolic process; downregulation of DNA metabolic process; negative regulation of DNA metabolism
Parent terms: is a negative regulation of macromolecule metabolic process; is a negative regulation of nucleobase-containing compound metabolic process; is a regulation of DNA metabolic process
Regulates: negatively regulates DNA metabolic process
Child terms with annotated genes: negative regulation of DNA replication (5); negative regulation of telomere maintenance (2); negative regulation of DNA repair (9); negative regulation of DNA recombination (17); negative regulation of t-circle formation (1); negative regulation of DNA biosynthetic process (1)
